GO term: prevention of polyspermy
Species: Bos taurus
Database: Gene Ontology annotations
Description: The negative regulation of fertilization process that takes place as part of egg activation, ensuring that only a single sperm fertilizes the egg.
Identifier: GO:0060468
Synonyms: negative regulation of fertilization involved in egg activation; polyspermy block
Parent terms: is a negative regulation of fertilization; part of egg activation
Child terms with annotated genes: cortical granule exocytosis (1)
Aspect: biological process
Evidence codes: IBA biological aspect of ancestor; IEA electronic annotation; ISS sequence or structural similarity

Genes annotated directly (4):
- ASTL (astacin like metalloendopeptidase): involved in, IEA
- PLAT (plasminogen activator, tissue type): involved in, ISS
- ZP2 (zona pellucida glycoprotein 2): involved in, IEA; IBA; ISS PMID:22472438
- ZP4 (zona pellucida glycoprotein 4): involved in, IBA

Further genes annotated to more specific terms (1):
NLRP5
